ATPase regulator activity
Homo sapiens, Gene Ontology annotations

Binds to and modulates the activity of an ATP hydrolysis activity.

Identifier: GO:0060590
Synonyms: ATP hydrolysis regulator activity
Parent terms: is a nucleoside-triphosphatase regulator activity
Child terms with annotated genes: adenyl-nucleotide exchange factor activity (15)
Aspect: molecular function
Evidence codes: IDA direct assay; NAS non-traceable author statement

Genes annotated directly (2):
- BRSK2 (BR serine/threonine kinase 2): enables, NAS (has input VCP) PMID:23907667
- KATNB1 (katanin regulatory subunit B1): enables, IDA PMID:10751153

Further genes annotated to more specific terms (15):
HSPH1, HSPA4L, BAG2, HSPA4, GRPEL1, SIL1, PFN1, HYOU1, BAG1, CCAR2, GRPEL2, BAG4, HSPBP1, BAG5, BAG3
